Transcription factor: ZNF678 (zinc finger protein 678)
Species: Homo sapiens
Database: ChEA3 tissue library, lymphatic
Content: genes co-expressed with the factor in samples of this tissue

Co-expressed genes (300):
ZNF644, DMXL1, ERBIN, ESCO1, ZNF737, BRWD1, RP11-313J2.1, SCAF11, SECISBP2L, PTP4A1P3, CHD6, ICE2, UBE3A, DOP1A, TBCK, ATRX, ZNF441, MGA, ZNF254, ZNF252P, ZNF493, BIRC6, ZNF84, VPS13C, AKAP9,
STRBP, ZNF616, ZNF33BP1, RNF169, ZNF91, ANKRD36BP2, AC003989.3, ZNF780A, MAP3K1, ZNF780B, PHIP, RANBP2, CSNK1G3, SPG11, ZNF268, ZDHHC21, ZNF510, CHD9, SP3, ZNF100, RIF1, DNAJC10, MORC3, BLTP1, ZNF107,
ZNF260, MTND5P5, CHML, NUFIP2, ARFGEF1, KRABD5, ZNF253, VPS13B, JMJD1C, RP5-1092L12.2, CLASP2, AC003989.4, SMC6, ZNF528, TRPM7, PDS5A, ATP2B1, USP34, ZBTB37, UBR1, ZNF776, PPIP5K2, TMEM182, ZNF730, ZNF141,
MFN1, ZNF148, TAS2R3, ZZZ3, MAB21L3, ZNF670-ZNF695, TMEM14EP, CNTRL, FRYL, ZNF33A, ZNF407, ZSCAN30, WASHC4, ZNF836, TRIP11, CTD-2245F17.3, DDX6, CMTR2, RP11-460N11.2, RP4-597J3.1, GS1-124K5.2, RP11-433A19.2, ALG10B, CHL1, RP11-1264N5.1,
GLYATL1B, TAS2R30, PGBD2, CEP295, AC010086.1, CCDC7, ZNF480, ZNF726, ZNF12, PBRM1, KRR1, TASOR, XRCC2, ZNF418, AC026348.1, TBC1D32, ZNF772, MRPL49P2, BPTF, ZNF621, CDK14, ZBTB41, SRD5A1, TTI2, CPLANE1,
UBA6, SMARCAD1, CTD-2561J22.2, PCM1, ZNF880, USP9Y, BDP1, GPATCH2, RP11-447G11.1, IGKV2D-26, TDRD15, RP11-79J24.1, CARF, CEP350, ZFP30, FAN1, ZNF559-ZNF177, ZNF708, MKLN1, WDR35, BRCA2, ZNF680, CCDC90B, TOGARAM1, TUT4,
BCLAF1, SHPRH, ETAA1, SETX, ATR, ZNF626, SCAND3P1, MRPS10P1, ZNF546, CCNJP2, RBM15, RP11-52B19.1, PPP6R3, RB1CC1, NSD1, ALMS1, GPALPP1, ZDHHC15, KDM5A, RP11-537E18.1, KIDINS220, PANK3, CENPC, RESF1, RP11-108A14.2,
RP11-39E3.4, ANKRD61, RALGAPA1, CEP290, XPO4, RPL41P1, ZFP62, GLRA3, RP11-174F8.1, ZNF610, PCDHGA8, ARF4P4, RP11-12A2.1, RPL21P32, CDC42EP3P1, GNL3L, ZNF37BP, APC, SLC35F5, RP11-384B12.3, LTN1, FMO6P, USP45, KIAA1143, SMC5,
RP11-477E3.2, EFHC1, ELMOD2, INTS2, RALGPS2, MYO9A, NUTF2P8, PTPN2P1, CCNT2, THAP12P7, RIMBP3C, EPPIN, TTC21B, AHCTF1, ZNF573, ZNF587P1, THUMPD1, OMA1, LRBA, USP33, TMEM167AP1, MTMR4, IGKV2-26, AC009541.1, SHISA9,
ZNF33B, ATP7A, UBR5, FANCM, YES1P1, HECTD1, TIGD1, ZNF248, RP11-400K9.2, ZNF124, TPR, RP11-568G11.4, AL356053.1, KMT5B, BNIP3P8, USP46, GUF1, VWA8, DCAF16, NBAS, SMAD2, FSIP2, ZNF623, ZNF879, KCNV1,
ANAPC1, AGKP1, CFAP69, RTTN, TAS2R50, MYCBP2, ZC3H11A, ZNF860, GLRX5, PUS7L, STAG2, TEX35, ATP11B, STK33, POTEC, PHF20L1, ARL5A, TAS2R46, ARHGAP5, ATP9B, DCAF17, SRBD1, RP11-210N13.1, ZNF615, ZNF75BP,
ZSCAN12, CBR4, INTU, HERC2, VCPIP1, RP11-631M6.3, APLF, ZNF714, RP11-956A19.1, NRDE2, ZNF329, AC008072.1, TP53BP1, ZNF181, ZNF233, MDN1, RICTOR, CPSF2, ZNF443, MATR3, ZFYVE16, TAF2, RBM12B, ACAP2, ZNF594
